long-chain fatty acyl-CoA oxidase activity
Sus scrofa, Gene Ontology annotations

Catalysis of the reaction: a long-chain 2,3-saturated fatty acyl-CoA + O2 = a long-chain (2E)-enoyl-CoA + H2O2.

Identifier: GO:0120524
Parent terms: is a acyl-CoA oxidase activity
Aspect: molecular function
Evidence codes: IBA biological aspect of ancestor

Genes annotated directly (2):
- ACOX1 (acyl-CoA oxidase 1): enables, IBA
- ACOX2 (acyl-CoA oxidase 2): enables, IBA
